microRNA set: APBA3
Species: Homo sapiens
Database: miEAA, NPInter mature

microRNAs (2):
hsa-miR-100-5p, hsa-miR-615-3p
